PMC4791758-13046 2016 317 MOESM3 ESM.xlsx-Up Secreted overlap-Symbol
Homo sapiens, Enrichr library Rummagene signatures

Study: PMC4791758
Set type: gene sets mined from supplementary tables of open-access papers
Resource: https://rummagene.com/

Labelled up (141):
ADAM12 ADAM28 ADAM9 ADAMTS12 ADAMTS2 AEBP1 AGR2 AGR3 ANTXR2 APOC1 APOE APOL1 APOL2 BGN C1QTNF3 CALU CCL18 CCL20 CCL3 CCL3L1 CCL3L3 CCN4 CD55 CFB CKLF
COL10A1 COL11A1 COL12A1 COL16A1 COL1A1 COL1A2 COL3A1 COL4A1 COL5A1 COL5A2 COL8A1 COL8A2 COMP CP CTHRC1 CTSB CXCL1 CXCL10 CXCL14 CXCL2 CXCL3 CXCL5 CXCL6 DKK1 DKK3
DMBT1 ECM1 EDIL3 EFNA1 EPYC F5 FAP FBN1 FN1 FNDC1 GPC6 GREM1 HPSE IFI30 IGFBP3 IGFBP5 IL1R2 IL1RAP IL1RN INHBA ISLR ISM1 ITGBL1 KLK10 LAMA3
LAMA4 LAMB3 LAMC2 LCN2 LGALS3BP LIF LOX LOXL1 LOXL2 LYZ MATN3 MDK MEGF6 MET MFAP2 MFAP5 MFGE8 MICOS10-NBL1 MMP1 MMP11 MMP28 MMP7 MMP9 MR1 MSLN
MUC20 MUC4 MUC5B NBL1 NMU NRP2 OLFM4 OLFML2B PCSK5 PLA2G7 PLAT PLAU PLAUR POSTN PXDN REG4 SDC1 SEMA3C SERPINA1 SERPINB2 SFTA2 SLPI SPARC SPOCK1 SPON2
SPP1 SRPX2 TAFA5 TFF1 TFPI TGFB1 TGFB2 TGFBI TIMP1 TNFRSF11B TREM1 VCAN WFDC2 WNT2 WNT5A ZG16B
